positive regulation of smooth muscle cell proliferation
Homo sapiens, Gene Ontology annotations

Any process that activates or increases the rate or extent of smooth muscle cell proliferation.

Identifier: GO:0048661
Synonyms: positive regulation of SMC proliferation; up regulation of smooth muscle cell proliferation; up-regulation of smooth muscle cell proliferation; upregulation of smooth muscle cell proliferation
Parent terms: is a positive regulation of cell population proliferation; is a regulation of smooth muscle cell proliferation
Regulates: positively regulates smooth muscle cell proliferation
Child terms with annotated genes: positive regulation of vascular associated smooth muscle cell proliferation (51)
Aspect: biological process
Evidence codes: IDA direct assay; IEA electronic annotation; IGI genetic interaction; IMP mutant phenotype; ISS sequence or structural similarity

Genes annotated directly (26):
- PDGFB (platelet derived growth factor subunit B): involved in, IDA (occurs in saphenous vein) PMID:21321938; IDA (occurs in coronary artery) PMID:21321938; ISS (part of cellular response to platelet-derived growth factor stimulus; occurs in smooth muscle cell of the pulmonary artery); IEA
- HMOX1 (heme oxygenase 1): involved in, IDA PMID:17600318
- EDN1 (endothelin 1): involved in, IDA PMID:10393673
- IL18 (interleukin 18): involved in, IDA (occurs in saphenous vein) PMID:21321938
- IL6 (interleukin 6): involved in, IDA PMID:10510402
- TNF (tumor necrosis factor): involved in, IDA PMID:16518841
- THBS1 (thrombospondin 1): involved in, IDA PMID:24615654
- ELANE (elastase, neutrophil expressed): involved in, IDA PMID:15010259
- AKT1 (AKT serine/threonine kinase 1): involved in, IDA (occurs in saphenous vein) PMID:21321938
- PDGFRB (platelet derived growth factor receptor beta): involved in, IMP PMID:21679854; ISS; IEA
- TGFB1 (transforming growth factor beta 1): involved in, IDA (occurs in smooth muscle cell of the pulmonary artery) PMID:28467929; IDA PMID:31023188
- HES5 (hes family bHLH transcription factor 5): involved in, IGI with UniProtKB:Q61982 PMID:19855400
- NOX1 (NADPH oxidase 1): involved in, ISS PMID:10485709
- PIK3R1 (phosphoinositide-3-kinase regulatory subunit 1): involved in, IMP (occurs in saphenous vein) PMID:21321938
- IGF1 (insulin like growth factor 1): involved in, IDA PMID:10766744; IDA PMID:16942485
- CCL5 (C-C motif chemokine ligand 5): involved in, IDA PMID:21297082
- BMP4 (bone morphogenetic protein 4): involved in, IDA PMID:17600318
- FOXP1 (forkhead box P1): involved in, IMP PMID:24023716
- HDAC1 (histone deacetylase 1): involved in, ISS (occurs in smooth muscle cell of the pulmonary artery; part of cellular response to platelet-derived growth factor stimulus)
- CDH13 (cadherin 13): involved in, IMP PMID:15364621
- AIF1 (allograft inflammatory factor 1): involved in, IDA (occurs in vascular associated smooth muscle cell) PMID:15117732; IDA (occurs in vascular associated smooth muscle cell) PMID:22116621
- SERPINF2 (serpin family F member 2): involved in, ISS; IEA
- NR4A3 (nuclear receptor subfamily 4 group A member 3): involved in, ISS; IEA
- IL6R (interleukin 6 receptor): involved in, IDA PMID:10510402
- EREG (epiregulin): involved in, IEA; ISS PMID:9990076
- ID2 (inhibitor of DNA binding 2): involved in, ISS; IEA

Genes annotated directly: involved in, ISS (4):
- CCN4 (cellular communication network factor 4)
- CX3CL1 (C-X3-C motif chemokine ligand 1)
- PHB1 (prohibitin 1)
- RBPMS2 (RNA binding protein, mRNA processing factor 2)

Genes annotated directly: involved in, IEA (17):
CYBA FGF2 HBEGF IL13 IRAK1 IRAK4 ITGA2 ITGB3 MNAT1 MYB MYD88 NOTCH3 NPY5R PDGFD PIK3CA PRKCA S1PR1

Further genes annotated to more specific terms (45):
ADAMTS1, BMPR1A, DDR2, DNMT1, ERN1, FGF9, FGFR2, FOXJ2, GJA1, GNAI2, HPGD, HTR1B, IGFBP5, IL10, JAK2, JUN, LDLRAP1, MAP3K7, MDM2, MEF2D, MFN2, MIR130A, MIR135B, MIR146A, MIR17,
MIR208A, MIR20A, MIR21, MIR214, MIR221, MIR222, MIR26A1, MIR27A, MIR27B, MIR301A, MIR448, MIR499A, MMP2, MMP9, P2RY6, PAK1, RGCC, SMILR, TERT, XBP1
